Set: PMC7418713-media-11.xlsx-LiPSC GR1 1 down-regulated-Symbol
Species: Homo sapiens
Database: Enrichr library Rummagene signatures
Study: PMC7418713
Set type: gene sets mined from supplementary tables of open-access papers
Resource: https://rummagene.com/

Labelled down (71):
- AK4 (adenylate kinase 4)
- AK4P3 (adenylate kinase 4 pseudogene 3)
- ALYREF (Aly/REF export factor)
- ATP5MK (ATP synthase membrane subunit k)
- CCND1 (cyclin D1)
- CD9 (CD9 molecule)
- CNN3 (calponin 3)
- COPS9 (COP9 signalosome subunit 9)
- COX5B (cytochrome c oxidase subunit 5B)
- COX6C (cytochrome c oxidase subunit 6C)
- COX7B (cytochrome c oxidase subunit 7B)
- COX8A (cytochrome c oxidase subunit 8A)
- CYCS (cytochrome c, somatic)
- DSEL (dermatan sulfate epimerase like)
- DUSP6 (dual specificity phosphatase 6)
- ENY2 (ENY2 transcription and export complex 2 subunit)
- ERH (ERH mRNA splicing and mitosis factor)
- FABP5 (fatty acid binding protein 5)
- FABP5P3 (fatty acid binding protein 5 pseudogene 3)
- FKBP3 (FKBP prolyl isomerase 3)
- GLDC (glycine decarboxylase)
- HMGCS1 (3-hydroxy-3-methylglutaryl-CoA synthase 1)
- HNRNPAB (heterogeneous nuclear ribonucleoprotein A/B)
- HSP90B1 (heat shock protein 90 beta family member 1)
- HSP90B2P (heat shock protein 90 beta family member 2, pseudogene)
- HSPE1 (heat shock protein family E (Hsp10) member 1)
- HYOU1 (hypoxia up-regulated 1)
- IGDCC3 (immunoglobulin superfamily DCC subclass member 3)
- KDM1A (lysine demethylase 1A)
- KRT8 (keratin 8)
- L1TD1 (LINE1 type transposase domain containing 1)
- LSM3 (LSM3 homolog, U6 small nuclear RNA and mRNA degradation associated)
- LSM7 (LSM7 homolog, U6 small nuclear RNA and mRNA degradation associated)
- MARCKSL1 (MARCKS like 1)
- MDK (midkine)
- MICOS10 (mitochondrial contact site and cristae organizing system subunit 10)
- MT1X (metallothionein 1X)
- MT2A (metallothionein 2A)
- NAA38 (N-alpha-acetyltransferase 38, NatC auxiliary subunit)
- NUTF2 (nuclear transport factor 2)
- PABPN1 (poly(A) binding protein nuclear 1)
- PCBP2 (poly(rC) binding protein 2)
- PDGFA (platelet derived growth factor subunit A)
- PEG10 (paternally expressed 10)
- PMAIP1 (phorbol-12-myristate-13-acetate-induced protein 1)
- POLR3G (RNA polymerase III subunit G)
- PPIB (peptidylprolyl isomerase B)
- RANBP1 (RAN binding protein 1)
- RPL21 (ribosomal protein L21)
- RPL39 (ribosomal protein L39)
- RPLP2 (ribosomal protein lateral stalk subunit P2)
- RPN1 (ribophorin I)
- RPS21 (ribosomal protein S21)
- RPS27 (ribosomal protein S27)
- SEC61G (SEC61 translocon subunit gamma)
- SEM1 (SEM1 26S proteasome subunit)
- SLIRP (SRA stem-loop interacting RNA binding protein)
- SNRPG (small nuclear ribonucleoprotein polypeptide G)
- SNRPGP15 (small nuclear ribonucleoprotein polypeptide G pseudogene 15)
- SPRY1 (sprouty RTK signaling antagonist 1)
- SRSF2 (serine and arginine rich splicing factor 2)
- THOC6 (THO complex subunit 6)
- TMA7 (translation machinery associated 7 homolog)
- TMA7B (translation machinery associated 7 homolog B)
- TMSB4X (thymosin beta 4 X-linked)
- TOMM7 (translocase of outer mitochondrial membrane 7)
- TUBB6 (tubulin beta 6 class V)
- UQCRB (ubiquinol-cytochrome c reductase binding protein)
- UQCRQ (ubiquinol-cytochrome c reductase complex III subunit VII)
- UTF1 (undifferentiated embryonic cell transcription factor 1)
- ZIC1 (Zic family zinc finger 1)
